Organism: Pseudomonas aeruginosa PAO1
Source: iModulonDB, dataset precise364
Method: independent component analysis of an RNA expression compendium
Expression variance explained: 0.19%

Member genes:
- exaC (PA1984): NAD+ dependent aldehyde dehydrogenase ExaC [Energy production and conversion]
- PA4022: aldehyde dehydrogenase [Energy production and conversion]
- PA4023: transporter [Amino acid transport and metabolism]
- eutB (PA4024): ethanolamine ammonia-lyase large subunit [Amino acid transport and metabolism]
- PA4025: ethanolamine ammonia-lyase small subunit [Amino acid transport and metabolism]

iModulon: EatR iModulon
Regulator: EatR
Function: Ethanolamine utilization
Category: Amino Acid and Nucleotide Biosynthesis
Overlap with the known regulon: precision 80%, recall 100%
